Gene set: GOBP_NEGATIVE_REGULATION_OF_CELL_PROLIFERATION_INVOLVED_IN_KIDNEY_DEVELOPMENT
Species: Homo sapiens
Database: MSigDB 2026.2.Hs, GO biological process
Description: negative regulation of cell proliferation involved in kidney development
Exact source: GO:1901723

Members (5):
- BMP4 (bone morphogenetic protein 4)
- BMP7 (bone morphogenetic protein 7)
- FLCN (folliculin)
- MIR125A (microRNA 125a)
- WT1 (WT1 transcription factor)
